H-8, Dihydrochloride
Homo sapiens, DSigDB

Evidence: kinase inhibitor profiling, MRC panel

Targets (2):
- PKN2 (protein kinase N2): 7.0% of control activity at 10.00uM
- ROCK2 (Rho associated coiled-coil containing protein kinase 2): 13.0% of control activity at 10.00uM
